Organism: Mus musculus
Source: CellMarker 2.0
Tissue: Bone marrow
Condition: Oral Squamous Cell Carcinoma

Marker genes (3):
- CCL13: experiment (PMID 31987921)
- Mrc1 (mannose receptor, C type 1): experiment (PMID 31987921)
- Arg1 (arginase, liver): experiment (PMID 31987921)

Cell type: M2 macrophage, Bone marrow, Oral Squamous Cell Carcinoma
Cell Ontology: CL:0000890
Papers: Mitochondrial oxidative stress by Lon-PYCR1 maintains an immunosuppressive tumor microenvironment that promotes cancer progression and metastasis. Cancer letters 2020 (PMID 31987921)
